# BL5196 (CEP72)

Organism: Homo sapiens
Source: Harmonizome dataset NURSA Protein Complexes
Set type: protein complex
Association: protein-protein complex associations by identification of protein in complex recovered using IP-MS
Measurement: protein complex by immuno-precipitation followed by mass spectrometry

Genes (51):
MRPL49 RPL8 PTPDC1 UBQLN4 PCDH15 HSPA6 SHMT1 NES DDX17 RPL11 TUBB RFC2 RUVBL2 ACTG1 RPL12 CEP72 THEMIS SKIC8 RPLP0 SHMT2 TOP2A NUDT21 ACTG2 RPS3 BLM
NUCLEOLIN RBBP7 IRF2 NPM1 RPL10A CCT8 TF FLACC1 EXOSC4 HSPA1L TUBB2A TUBB6 NACC1 RFC3 HNRNPU RPLP2 KRAS NOLC1 RPL7 HSPA1B HSPB1 DCD TUBB4B TUBA3E HSPA5
HSPA8
